Organism: Homo sapiens
Source: Harmonizome dataset NURSA Protein Complexes
Set type: protein complex
Association: protein-protein complex associations by identification of protein in complex recovered using IP-MS
Measurement: protein complex by immuno-precipitation followed by mass spectrometry

Genes (204):
PSMB6, BLMH, SFPQ, PRKDC, ALDOA, RUVBL2, RPS13, DDX39A, EIF3B, PRDX5, ANXA3, PDIA6, TKT, SRP14, GTF2I, HSPA1L, TBL3, SEC16A, PTBP1, HNRNPK, P4HB, MTA2, ACTA1, RPLP2, RPL30,
RPS28, DDX5, PCF11, HSPA8, EFTUD2, PFN1, NDRG1, RPS3, HSPA4, ELOB, MARS1, CFL1, NME2, RPS27A, RPS18, S100A9, MSN, TUBB, TUBB4B, RPL7, SF3B3, COPA, ACTB, HSP90AB1, EEF2,
TOP2A, CSTA, HSPA9, HSPD1, STMN1, CCAR2, JUP, CCT8, DYNC1H1, EEF1D, DDX17, TUBAL3, EEF1G, LDHA, HNRNPU, ANXA2, EIF6, PRDX6, SH3BGRL3, UBA1, KPNB1, CLTC, SNRPB2, PKM, TPI1,
FUBP1, TUBA3E, RPL23A, HSP90AA1, RPS16, SOD1, PPIA, CDSN, PSMB1, OSBPL3, NEFM, LCN1, FLG2, RBM14, LDHB, PRDX2, FTH1, LARS1, YWHAB, CSTB, DCD, FASN, DSP, ANXA1, RPS4X,
SNRPE, TXN, CAND1, LOC100130283, NME1, EEF1A1, HSPA5, EPRS1, PPIB, MAT2A, EIF5A, LMNA, HSPA1B, NEFL, EIF5AL1, AHNAK, RPS7, GAPDH, EIF4A1, ATAD5, PCBP1, CCT7, RPL35, RPS23, FLNA,
PDIA3, MYL12A, DHX15, S100P, IARS1, MYH9, IMPDH2, PHGDH, HSPB1, ERP29, DDX3X, IQGAP1, S100A11, DSG1, XRCC6, YWHAQ, ENO1, HRNR, NUCLEOLIN, KIF23, YWHAG, RPL12, SFN, RPL11, ACLY,
RPS14, PGK1, YWHAE, PRDX1, S100A8, EIF4A3, NUMA1, DNM2, TOP2B, MOB1A, PSMB5, GTF3C5, CALM3, RPL22, RPS4Y1, NPM1, VCP, PARP1, HSPA6, TUBA1B, PRPF19, H2BC10, RPL19, MATR3, VIM,
PCBP2, RPS25, HNRNPA1, HSP90B1, RPS8, SET, H2AC8, KHSRP, CACYBP, SNRPD3, RUVBL1, ACTC1, DDB1, RPS20, ACTN4, EEF1A2, RPL24, U2AF1, GPI, AIP, PEBP1, DHX9, RPL3, PCMT1, PSMA4,
SMARCC1, KIF13B, SERBP1, RPLP0

Set: BL463 (RBM39)
